PMC8032209-cir-143-1502-s005.xlsx-46 TTN circRNA Sequences-Id TTN
Homo sapiens, Enrichr library Rummagene kinases

Study: PMC8032209
Set type: gene sets mined from supplementary tables of open-access papers
Resource: https://rummagene.com/

Genes (139):
A1CF ACO1 AGO1 AGO2 AKAP1 ANKHD1 ANKHD1-EIF4EBP3 CELF1 CELF2 CELF4 CELF5 CELF6 CNOT4 CPEB2 CPEB4 CSTF2 DAZAP1 DDX19B EIF4A3 EIF4B ELAVL1 ELAVL2 ELAVL3 ELAVL4 ENOX1
ERI1 ESRP2 FMR1 FUS FXR1 FXR2 G3BP1 G3BP2 HNRNPA0 HNRNPA1 HNRNPA1L2 HNRNPA1L3 HNRNPA2B1 HNRNPA3 HNRNPAB HNRNPC HNRNPCL1 HNRNPCL2 HNRNPCL4 HNRNPD HNRNPDL HNRNPF HNRNPH1 HNRNPH2 HNRNPH3
HNRNPK HNRNPL HNRNPLL HNRNPM HNRNPU IFIH1 IGF2BP1 IGF2BP2 IGF2BP3 IGHMBP2 KHDRBS1 KHDRBS2 KHDRBS3 KHSRP LIN28A MATR3 MBNL1 MSI1 NELFE NONO NOVA1 NOVA2 NXF1 PABPC1 PABPC3
PABPC4 PABPC5 PABPN1 PCBP1 PCBP2 PPIE PTBP1 PTBP2 PUM1 PUM2 QKI RALY RBFOX1 RBFOX2 RBM20 RBM24 RBM28 RBM3 RBM4 RBM41 RBM42 RBM46 RBM5 RBM6 RBMS1
RBMS3 RBMX RC3H1 SAMD4A SART3 SF1 SFPQ SNRNP70 SNRPA SNRPB2 SRP14 SRSF1 SRSF10 SRSF11 SRSF2 SRSF3 SRSF4 SRSF5 SRSF6 SRSF7 SRSF9 SSB SYNCRIP TARDBP TIA1
TIAL1 TRA2A TRA2B TUT1 U2AF2 YBX1 YBX2 YTHDC1 ZC3H10 ZCRB1 ZFP36 ZFP36L2 ZNF638 ZRANB2
